Disease: adenylosuccinase lyase deficiency
Species: Homo sapiens
Database: Rat Genome Database disease ontology annotations
Description: An amino acid metabolic disorder that is characterized by microcephaly, aggressive behavior, cerebellar hypoplasia and seizures, has material basis in autosomal recessive inheritance of mutation in the ADSL gene resulting in adenylosuccinate lyase deficiency.
Identifier: DOID:0050762
Synonyms: adenylosuccinase deficiency; adenylosuccinate lyase deficiency; ADSLD; ADSL deficiency; succinylpurinemic autism
Parent terms: is a autistic disorder; is a purine-pyrimidine metabolic disorder; is a amino acid metabolic disorder
Evidence codes: EXP inferred from experiment; IAGP association of genotype and phenotype

Genes annotated directly (1):
- ADSL (adenylosuccinate lyase): EXP from CTD PMID:10888601; IAGP from ClinVar; IAGP from OMIM; 15 more
